Kinase: LRRK2 (leucine rich repeat kinase 2)
Organism: Homo sapiens
Source: KEA3, mentha library
Content: binding partners from mentha

Interacting proteins (472):
ABCE1 ABL1 ABL2 ACIN1 ACLY ACSL5 ACTA1 ACTA2 ACTB ACTBL2 ACTG1 ACTG2 ACTR1B ACTR2 ACTR3 ADRM1 AFG3L2 AGO1 AGO2 AIFM1 AKAP8 AKT1 AKT2 ALDH8A1 ANKS4B
AP1G2 AP2M1 AP3B1 ARFGAP1 ARHGEF7 ARPC1B ARPC2 ARPC4 ARPC5 ATP2A2 ATP5F1A ATP5MG ATP5PO ATRX AURKC BAG1 BAG2 BAG3 BAG5 BAX BCL2 CALML5 CAMK1D CAMK2G CAPZA1
CAPZA2 CAPZB CASP8 CBX3 CCDC43 CCL21 CCT3 CCT5 CD2BP2 CDC25A CDC37 CDC42 CDC42EP3 CDK2 CENPF CEP72 CHD1L CHERP CHGB CIMIP4 CKAP5 CLNS1A CLTC CMAS CNP
COPE COPG2 COQ8A COX6C CPTP CSE1L CSNK1A1 CSNK1D CSNK1E CSNK1G1 CSNK1G2 CSNK1G3 CUEDC1 CWC15 CXCL11 CYFIP1 CYFIP2 DAPK1 DAPP1 DBF4B DBN1 DDB1 DDX3X DDX5 DFFA
DFFB DHX16 DIAPH1 DIS3 DNAJA1 DNM1 DNM1L DPM3 DPYSL3 DUX3 DVL1 DVL2 DVL3 DYNC1H1 ECHS1 EEF1A1 EEF1A2 EEF1D EEF1G EEF2 EFHD2 EFTUD2 EIF3J EIF3L EIF4B
EIF4EBP1 EMD ENKUR EOGT EPRS1 EPS8L2 ERG ETV5 FAAP24 FADD FAM107A FAM27E3 FAM47B FARSA FIS1 FZD5 GAK GEMIN8 GIMAP8 GNA12 GNA13 GNAI2 GPBP1L1 GSK3B GTF2I
H2AC19 H2BC3 H3-3B H3C12 HACD3 HELLS HERC2 HK1 HMGN2 HMMR HNRNPH3 HNRNPR HOGA1 HSP90AA1 HSP90AB1 HSPA4 HSPA8 HSPA9 HSPB1 HSPD1 IGHA1 IGKC IPO5 IQGAP1 IQGAP3
IRAK1BP1 IRS1 ITCH KHSRP KIF2A KPNB1 L3MBTL3 LAMP2 LAS1L LBR LDHA LDHAL6A LDHB LGALS8 LIMA1 LIMS2 LMNA LMNB1 LMNB2 LRP6 LRRC47 LRRK1 LRRK2 MAGED2 MAP1B
MAP2K3 MAP2K4 MAP2K6 MAP2K7 MAPK8IP2 MAPT MATK MATR3 MBP MCM3 MDN1 MFN2 MKI67 MKNK2 MLLT3 MMS19 MOGS MPC2 MPRIP MRGBP MSH2 MSH5 MSN MTA1 MTHFD2
MYL1 MYL12B MYL6 MYL9 MYO1B MYO1C MYO1D MYO1F NAP1L4 NAT1 NCLN NDUFAF7 NDUFB4 NEK1 NEURL4 NFATC2 NKRF NOMO2 NPM1 NSL1 NTPCR NUCLEOLIN NUMA1 NUP107 NUP133
NUP153 NUP160 NUP50 NUP62 OBI1 OPA1 PADI4 PAK1 PAK6 PCNA PDCD4 PFKP PGM3 PHB1 PKM PLEC PLK1 PML POLD1 POLDIP3 POLE PPP1CA PPP1CB PPP1CC PPP1R12A
PPP1R8 PPP2R1A PPP4R3A PRDX3 PRKACA PRKCZ PRKDC PRKN PRPF6 PRPSAP2 PSMC6 PSMD11 PSMD2 PSMD5 PSMD6 PSMG1 PTCD3 PTGS2 PTPN23 PYCR1 PYGB PYM1 QPCTL RAB10 RAB11A
RAB11B RAB11FIP2 RAB12 RAB1A RAB1B RAB29 RAB32 RAB5A RAB5B RAB7A RAB8A RAC1 RACK1 RAI14 RALYL RANBP1 RANBP2 RBBP4 RBBP6 RBBP7 RBBP8 RBM39 RGS1 RGS2 RHNO1
RHOA RIF1 RIPK1 RIPK2 RO60 RPAP3 RPL10A RPL11 RPL12 RPL13 RPL14 RPL17 RPL19 RPL21 RPL23 RPL23A RPL24 RPL3 RPL30 RPL34 RPL36A RPL39 RPL9P8 RPLP0 RPS11
RPS13 RPS14 RPS15 RPS15A RPS16 RPS18 RPS19 RPS2 RPS20 RPS23 RPS27 RPS3 RPS3A RPS4Y1 RPS5 RPS7 RPS8 RPSA RUVBL2 SAFB SAFB2 SAMHD1 SCFD1 SEC16A SENP3
SF3B1 SF3B2 SF3B3 SFN SFXN1 SH3GL1 SH3GL2 SH3GL3 SLC25A1 SLC25A11 SLC25A22 SLC25A4 SLC25A5 SLC25A6 SLFN5 SMAP1 SNAPIN SNCA SNX9 SP100 SPATA24 SPIN1 SPTLC1 SQSTM1 SRPK1
SSR4 STAC STIP1 STK24 STK25 STK3 STK33 STK40 STRBP STUB1 SUDS3 TAF4 TAF7L TAOK3 TCF25 THOC1 TK1 TMOD3 TMPO TNPO1 TOR1AIP1 TOR1AIP2 TP53 TP53BP1 TP53TG3D
TPM1 TPM2 TPM3 TPR TRADD TRAF2 TRAP1 TRIB2 TTK TUBA1A TUBA1B TUBA1C TUBB TUBB1 TUBB2A TUBB2B TUBB3 TUBB4A TUBB4B TUBB6 TUBG1 TUFM UBC UBE3C UFD1
VASH2 VDAC1 VGF VIM VPS4A WASF1 WASF2 WDR5 WIPF1 WSB1 XIRP2 YME1L1 YWHAB YWHAE YWHAG YWHAH YWHAQ YWHAZ ZFAND5 ZRANB2 ZSCAN26 ZZZ3
